Focal Cortical Dysplasia of Taylor
Homo sapiens, Rat Genome Database disease ontology annotations

Identifier: DOID:9008426
Synonyms: CDT; Cortical dysplasia of Taylor; FCDT; FCORD2; Focal cortical dysplasia, type 2; Focal Cortical Dysplasia, Type II
Parent terms: is a epilepsy; is a Malformations of Cortical Development, Group I
Child terms with annotated genes: Focal Cortical Dysplasia of Taylor, Type IIB (1)
Evidence codes: EXP inferred from experiment; IAGP association of genotype and phenotype; IEP expression pattern

Genes annotated directly (6):
- BMP4 (bone morphogenetic protein 4): IEP PMID:22752548
- MMP9 (matrix metallopeptidase 9): IEP PMID:22459050
- MTOR (mechanistic target of rapamycin kinase): EXP from CTD; IAGP from ClinVar; IAGP from OMIM; 5 more
- MTOR-AS1 (MTOR antisense RNA 1): IAGP from ClinVar PMID:25741868
- TSC1 (TSC complex subunit 1): EXP from CTD PMID:12112044; IAGP from OMIM; IAGP from ClinVar PMID:10227394; 11 more
- TSC2 (TSC complex subunit 2): EXP from CTD PMID:28215400; IAGP from OMIM; IAGP from ClinVar PMID:10205261; 18 more

Further genes annotated to more specific terms (1):
DEPDC5
